Organism: Homo sapiens
Source: Enrichr library Rummagene transcription factors
Set type: gene sets mined from supplementary tables of open-access papers
Resource: https://rummagene.com/

Genes (120):
- ACSL5 (acyl-CoA synthetase long chain family member 5)
- ADO (2-aminoethanethiol dioxygenase)
- AGO1 (argonaute RISC component 1)
- AK4 (adenylate kinase 4)
- AK4P3 (adenylate kinase 4 pseudogene 3)
- ALMS1 (ALMS1 centrosome and basal body associated protein)
- API5 (apoptosis inhibitor 5)
- ARHGAP19 (Rho GTPase activating protein 19)
- ARMC9 (armadillo repeat containing 9)
- AZGP1 (alpha-2-glycoprotein 1, zinc-binding)
- BCAP29 (B cell receptor associated protein 29)
- BNIP3 (BCL2 interacting protein 3)
- CALM3 (calmodulin 3)
- CALU (calumenin)
- CCDC93 (CCC complex scaffolding subunit CCDC93)
- CCND2 (cyclin D2)
- CD74 (CD74 molecule)
- CDC50A (cell division cycle 50 P4-ATPase accessory subunit A)
- CDKN1A (cyclin dependent kinase inhibitor 1A)
- CPD (carboxypeptidase D)
- CPOX (coproporphyrinogen oxidase)
- CREM (cAMP responsive element modulator)
- CRTAP (cartilage associated protein)
- CSRP1 (cysteine and glycine rich protein 1)
- CTDSPL (CTD small phosphatase like)
- CTSB (cathepsin B)
- CYLD (CYLD lysine 63 deubiquitinase)
- DCLRE1B (DNA cross-link repair 1B)
- DEK (DEK proto-oncogene)
- DEXI (Dexi homolog)
- DIPK1A (divergent protein kinase domain 1A)
- DNMBP (dynamin binding protein)
- DYNC1H1 (dynein cytoplasmic 1 heavy chain 1)
- DYRK4 (dual specificity tyrosine phosphorylation regulated kinase 4)
- ELF4 (E74 like ETS transcription factor 4)
- EMP3 (epithelial membrane protein 3 (MAM blood group))
- EP400 (E1A binding protein p400)
- EXOSC2 (exosome component 2)
- FBXO11 (F-box protein 11)
- FLAD1 (flavin adenine dinucleotide synthetase 1)
- FMR1 (fragile X messenger ribonucleoprotein 1)
- FYN (FYN proto-oncogene, Src family tyrosine kinase)
- GALNT11 (polypeptide N-acetylgalactosaminyltransferase 11)
- GPRC5A (G protein-coupled receptor class C group 5 member A)
- GTPBP3 (GTP binding protein 3, mitochondrial)
- HADH (hydroxyacyl-CoA dehydrogenase)
- HGSNAT (heparan-alpha-glucosaminide N-acetyltransferase)
- HINFP (histone H4 transcription factor)
- HMGB2 (high mobility group box 2)
- IDE (insulin degrading enzyme)
- IMPDH2 (inosine monophosphate dehydrogenase 2)
- ISYNA1 (inositol-3-phosphate synthase 1)
- JADE2 (jade family PHD finger 2)
- LAMP2 (lysosome associated membrane protein 2)
- LAPTM4B (lysosomal protein transmembrane 4 beta)
- LGALS1 (galectin 1)
- LIN7C (lin-7 cell polarity scaffold C)
- LMCD1 (LIM and cysteine rich domains 1)
- LPAR1 (lysophosphatidic acid receptor 1)
- MFAP4 (microfibril associated protein 4)
- MLKL (mixed lineage kinase domain like pseudokinase)
- MMAA (metabolism of cobalamin associated A)
- MTA1 (metastasis associated 1)
- NCAPH2 (non-SMC condensin II complex subunit H2)
- NCKIPSD (NCK interacting protein with SH3 domain)
- NDC1 (NDC1 transmembrane nucleoporin)
- NFIB (nuclear factor I B)
- NKRF (NFKB repressing factor)
- NOC3L (NOC3 like DNA replication regulator)
- NOTCH1 (notch receptor 1)
- NPAS2 (neuronal PAS domain protein 2)
- NUB1 (negative regulator of ubiquitin like proteins 1)
- OXA1L (OXA1L mitochondrial inner membrane insertase)
- PARD3 (par-3 family cell polarity regulator)
- PDE8A (phosphodiesterase 8A)
- PDS5A (PDS5 cohesin associated factor A)
- PHIP (PHIP subunit of CUL4-Ring ligase complex)
- POLD3 (DNA polymerase delta 3, accessory subunit)
- POLR1C (RNA polymerase I and III subunit C)
- PPP1R13L (protein phosphatase 1 regulatory subunit 13 like)
- PPWD1 (peptidylprolyl isomerase domain and WD repeat containing 1)
- PREPL (prolyl endopeptidase like)
- PRKCSH (PRKCSH beta subunit of glucosidase II)
- PSMA2 (proteasome 20S subunit alpha 2)
- PSME2 (proteasome activator subunit 2)
- PTHLH (parathyroid hormone like hormone)
- PYGB (glycogen phosphorylase B)
- RAB11FIP5 (RAB11 family interacting protein 5)
- RABGGTB (Rab geranylgeranyltransferase subunit beta)
- RACGAP1 (Rac GTPase activating protein 1)
- RBM3 (RNA binding motif protein 3)
- RHBDF1 (rhomboid 5 homolog 1)
- RHOG (ras homolog family member G)
- RIPOR1 (RHO family interacting cell polarization regulator 1)
- RITA1 (RBPJ interacting and tubulin associated 1)
- RPA1 (replication protein A1)
- SCMH1 (Scm polycomb group protein homolog 1)
- SLC2A14 (solute carrier family 2 member 14)
- SLC2A3 (solute carrier family 2 member 3)
- SMARCD2 (SWI/SNF related BAF chromatin remodeling complex subunit D2)
- STAT6 (signal transducer and activator of transcription 6)
- STX7 (syntaxin 7)
- SUPT7L (SPT7 like, STAGA complex subunit gamma)
- TACC3 (transforming acidic coiled-coil containing protein 3)
- TIMM10 (translocase of inner mitochondrial membrane 10)
- TK2 (thymidine kinase 2)
- TLK2 (tousled like kinase 2)
- TMEM185B (transmembrane protein 185B)
- TMEM254 (transmembrane protein 254)
- TPM1 (tropomyosin 1)
- TRIM33 (tripartite motif containing 33)
- TSN (translin)
- TSPAN13 (tetraspanin 13)
- TSPYL5 (TSPY like 5)
- UBTF (upstream binding transcription factor)
- USP33 (ubiquitin specific peptidase 33)
- WTAP (WT1 associated protein)
- XK (X-linked Kx blood group antigen, Kell and VPS13A binding protein)
- XPNPEP1 (X-prolyl aminopeptidase 1)
- ZNF22 (zinc finger protein 22)

Set: PMC3938679-pone.0090284.s007.pdf-21-ZNF276 ZNF276
Study: PMC3938679
